Organism: Mus musculus
Source: miEAA, miRTarBase mature

microRNAs (1):
- mmu-miR-5110

microRNA set: Nkx2-1
